Organism: Canis lupus familiaris
Source: Gene Ontology annotations
Aspect: cellular component
Evidence codes: IEA electronic annotation

Genes annotated directly (1):
- ITGB1: part of, IEA

GO term: integrin alpha7-beta1 complex
An integrin complex that comprises one alpha7 subunit and one beta1 subunit.
Identifier: GO:0034677
Synonyms: alpha7-beta1 integrin complex
Parent terms: is a integrin complex
